# SG_yoaI iModulon

Organism: Escherichia coli K-12 MG1655
Source: iModulonDB, dataset precise815
Method: independent component analysis of an RNA expression compendium
Expression variance explained: 0.09%

Member genes:
- yoaI (b1788): protein YoaI

Category: Unknown
